Organism: Sus scrofa
Source: Gene Ontology annotations
Aspect: molecular function
Evidence codes: IBA biological aspect of ancestor; IEA electronic annotation

Genes annotated directly (6):
- ACSBG2 (acyl-CoA synthetase bubblegum family member 2): enables, IEA
- ACSL5 (acyl-CoA synthetase long chain family member 5): enables, IEA; IBA
- SLC27A4 (solute carrier family 27 member 4): enables, IEA
- ACSL1 (acyl-CoA synthetase long chain family member 1): enables, IEA; IBA
- ACSL6 (acyl-CoA synthetase long chain family member 6): enables, IEA
- ACSL4 (acyl-CoA synthetase long chain family member 4): enables, IBA; IEA

GO term: arachidonate-CoA ligase activity
Catalysis of the reaction: arachidonate + ATP + CoA = AMP + arachidonoyl-CoA + diphosphate + H+.
Identifier: GO:0047676
Parent terms: is a long-chain fatty acid-CoA ligase activity
